Organism: Rattus norvegicus
Source: Gene Ontology annotations
Aspect: biological process
Evidence codes: ISO sequence orthology

Genes annotated directly (1):
- Phox2a (paired-like homeobox 2a): acts upstream of or within, ISO

GO term: locus ceruleus development
The process whose specific outcome is the progression of the locus ceruleus over time, from its formation to the mature structure. The locus ceruleus is a dense cluster of neurons within the dorsorostral pons. This nucleus is the major location of neurons that release norepinephrine throughout the brain, and is responsible for physiological responses to stress and panic.
Identifier: GO:0021703
Synonyms: locus caeruleus development; locus coeruleus development
Parent terms: is a neural nucleus development; part of pons development
